Organism: Homo sapiens
Source: ChEA3 tissue library, innate immunity
Content: genes co-expressed with the factor in samples of this tissue

Co-expressed genes (300):
FAAP24, C2orf68, IGKV1-12, PMS2P2, IGKV1-16, XXBAC-BPG248L24.12, IGKV3D-15, IGKV1-27, BCKDHA, TATDN3, SPTLC2, MDM4, ZMYND10, RTEL1P1, DUSP28, METTL25, STK17B, GDAP2, AC090958.1, EFHB, ZNF439, IRAG2, ACTBP7, RP11-302M6.4, RP11-1217F2.1,
RIPOR2, BNIPL, IGKV1-33, GRK4, PSMC1P4, IGKV2D-29, RP11-398A8.1, XXBAC-B476C20.10, CD1D, ANKRD44, RP1-169K13.3, ARSG, PPP1R12BP2, CTD-2224J9.7, IGKV1-17, NKX2-3, AC005336.4, GAPDHP70, FEV, FAAH, HDAC1P2, FGD5P1, PEAK3, CCR2, IGHV4-39,
SRARP, SPATA1, MITD1, RP11-334E6.2, THAP12P1, AGTRAP, AP000568.2, ZNF321P, CATSPERE, PMCHL1, CASP8, RP11-762H8.2, ELMO1, ZNF596, TRAF3IP3, CARF, MTND2P29, RP11-484L7.2, C22orf39, TAPBPL, PHYKPL, TAF1L, ANKRA2, CCL28, MAP10,
ELF2, CATIP, ZNF233, IGHJ5, HACD4, NLRP12, DLEU1, DZANK1, RAB6C-AS1, RP3-449O17.1, IGKV1-6, CRLF3, TSPAN32, UBA3, SLX9P1, ARL17B, NINJ2, C1QTNF9, RPH3A, SLC24A4, ACTR3C, COBLL1, ANXA2R, LINC03042, RP11-244H3.4,
RMDN2, S100Z, NAA80, POMK, IFT20, RBMX2P4, JAML, INSL6, TSPAN10, ELP4, CIDEB, NBPF2P, RP11-428G5.7, MCMDC2, ARV1, DIS3L2, ZNF675, PIP4P2, SYCP1, AOPEP, CA5B, FRAT1, CTB-50E14.5, PXMP4, TMEM80,
RP11-216M21.1, SERGEF, KCNAB3, CCDC69, P2RY13, GNG5P5, NDE1P2, TRMT10B, IGKV6-21, SEPTIN7P2, UVRAG, SIMC1, RP11-2I17.1, SDHAP3, CATSPERG, AC018755.18, GAPT, CTD-3006G17.2, IGHV4-28, NUBPL, ZNF44, RP11-58E21.1, TMEM107, CYP4F11, WDR49,
ZNF169, ASGR1, LY6G5C, PCDHGB8P, PATE4, VWA5B1, PLA2G5, CLMB, CTD-3092A11.1, RPS2P32, FAM124B, RP11-805L22.2, BLNK, RP1-4G17.5, UNC119, COQ8B, ERICH1, HMGN2P4, CTB-50L17.14, GDF5-AS1, STPG4, ZNF492, TNFRSF10C, LOC440461, FLG2,
ORMDL1, ZFP42, ICAM3, IER2, FRG1HP, RDH16, PIGC, PROM2, CCDC7, ZNHIT3, PPIAP21, ZNF429, SCLT1, RP11-226E21.4, USP3, PDK3, MRPL48, RP11-644F5.10, GCFC2, TMC5, MTARC1, CH17-472G23.2, ZNF266, CTD-2349B8.1, PRDM5,
BST1, SH2D3C, IGKV1D-12, DSG3, PCDHGA8, DPY19L1P1, MPP7, BPIFB1, MSH3, AC006033.22, ZNF273, DET1, MPHOSPH6, MIS18BP1, AP1M1, AC079325.6, SERPINA10, CFP, AC074019.2, TMEM105, GOLGA6L1, PSMG4, MRPL55, YWHAQP5, AC000367.1,
ATP1B4, CORO1A, FAM185A, RXYLT1, FRG1KP, RP11-77H9.1, STRC, IGHVII-74-1, PHYHD1, ZNF85, ZNF280D, DENND10, SNAPC5, ACOXL, PLSCR2, RNF139, CNNM3, PATJ, SWSAP1, RP11-526D8.11, LILRA1, DPF2, AL078584.1, UBA52P8, VIPR1,
SELL, ACAA1, ICAM2, RP11-231P20.2, RP6-166C19.12, RP6-166C19.13, RP6-166C19.15, RP6-166C19.19, RP6-166C19.21, TBCK, RABGAP1L, CTC-281F24.3, PDE11A, NME6, HCG4B, SLC25A45, NIFKP4, NUDT22, ANAPC15, RINL, NAALADL1, RFX5, EFCAB3, RP11-597G23.1, IGKV2-30,
CACNA2D3, SLC16A5, CCDC186, UPK3A, SCIMP, SLC60A1, ZNF713, IHO1, ACAP1, EAPP, SDR39U1, TP53TG3GP, MAP2K6, USP9YP23, LTB4R, PADI4, RP1-130L23.1, CSTL1, ACAD11, INPP5B, PIGBOS1, C11orf21, GUSBP2, PDSS1P1, CMTM2

Transcription factor: ZNF487 (zinc finger protein 487)
